MED1
Homo sapiens, miEAA, TransmiR Transcription factors precursor

microRNAs (829):
hsa-let-7a-2, hsa-let-7a-3, hsa-let-7b, hsa-let-7e, hsa-let-7f-2, hsa-let-7g, hsa-let-7i, hsa-mir-100, hsa-mir-101-1, hsa-mir-101-2, hsa-mir-10392, hsa-mir-10393, hsa-mir-10394, hsa-mir-10395, hsa-mir-10396a, hsa-mir-10397, hsa-mir-10398, hsa-mir-10399, hsa-mir-103a-1, hsa-mir-103a-2, hsa-mir-10522, hsa-mir-10523, hsa-mir-10526, hsa-mir-106b, hsa-mir-107,
hsa-mir-11401, hsa-mir-1180, hsa-mir-1182, hsa-mir-1184-1, hsa-mir-1199, hsa-mir-1204, hsa-mir-1205, hsa-mir-1206, hsa-mir-1207, hsa-mir-12115, hsa-mir-12118, hsa-mir-12119, hsa-mir-12122, hsa-mir-12124, hsa-mir-12127, hsa-mir-12128, hsa-mir-12130, hsa-mir-12131, hsa-mir-12133, hsa-mir-12135, hsa-mir-12136, hsa-mir-1225, hsa-mir-1227, hsa-mir-1229, hsa-mir-1231,
hsa-mir-1233-1, hsa-mir-1234, hsa-mir-1236, hsa-mir-1238, hsa-mir-1244-1, hsa-mir-1248, hsa-mir-1252, hsa-mir-1255a, hsa-mir-1255b-2, hsa-mir-1256, hsa-mir-125a, hsa-mir-125b-1, hsa-mir-1260b, hsa-mir-1266, hsa-mir-1271, hsa-mir-1276, hsa-mir-1278, hsa-mir-128-1, hsa-mir-128-2, hsa-mir-1281, hsa-mir-1284, hsa-mir-1285-1, hsa-mir-1287, hsa-mir-1288, hsa-mir-1289-1,
hsa-mir-1291, hsa-mir-1292, hsa-mir-1293, hsa-mir-1294, hsa-mir-1296, hsa-mir-1302-10, hsa-mir-1302-11, hsa-mir-1302-2, hsa-mir-1302-3, hsa-mir-1302-4, hsa-mir-1302-5, hsa-mir-1302-7, hsa-mir-1303, hsa-mir-1304, hsa-mir-1306, hsa-mir-1307, hsa-mir-1322, hsa-mir-1343, hsa-mir-140, hsa-mir-141, hsa-mir-142, hsa-mir-143, hsa-mir-145, hsa-mir-146a, hsa-mir-146b,
hsa-mir-147b, hsa-mir-148a, hsa-mir-149, hsa-mir-151a, hsa-mir-153-1, hsa-mir-153-2, hsa-mir-1537, hsa-mir-1538, hsa-mir-1539, hsa-mir-155, hsa-mir-15a, hsa-mir-15b, hsa-mir-16-1, hsa-mir-16-2, hsa-mir-181c, hsa-mir-181d, hsa-mir-182, hsa-mir-1825, hsa-mir-183, hsa-mir-1843, hsa-mir-186, hsa-mir-1908, hsa-mir-1909, hsa-mir-190a, hsa-mir-191,
hsa-mir-1913, hsa-mir-1914, hsa-mir-1915, hsa-mir-193a, hsa-mir-193b, hsa-mir-1972-1, hsa-mir-1972-2, hsa-mir-1976, hsa-mir-198, hsa-mir-199a-1, hsa-mir-199b, hsa-mir-200c, hsa-mir-203a, hsa-mir-203b, hsa-mir-21, hsa-mir-210, hsa-mir-2110, hsa-mir-216a, hsa-mir-218-1, hsa-mir-219a-1, hsa-mir-22, hsa-mir-2277, hsa-mir-2278, hsa-mir-2355, hsa-mir-23a,
hsa-mir-23b, hsa-mir-24-1, hsa-mir-24-2, hsa-mir-2467, hsa-mir-25, hsa-mir-26a-2, hsa-mir-26b, hsa-mir-27a, hsa-mir-27b, hsa-mir-28, hsa-mir-2861, hsa-mir-2909, hsa-mir-29b-2, hsa-mir-29c, hsa-mir-301a, hsa-mir-3064, hsa-mir-30a, hsa-mir-30c-1, hsa-mir-30c-2, hsa-mir-30e, hsa-mir-31, hsa-mir-3115, hsa-mir-3121, hsa-mir-3122, hsa-mir-3125,
hsa-mir-3127, hsa-mir-3128, hsa-mir-3130-2, hsa-mir-3133, hsa-mir-3134, hsa-mir-3135a, hsa-mir-3137, hsa-mir-3138, hsa-mir-3139, hsa-mir-3140, hsa-mir-3142, hsa-mir-3143, hsa-mir-3146, hsa-mir-3150a, hsa-mir-3150b, hsa-mir-3151, hsa-mir-3153, hsa-mir-3154, hsa-mir-3155a, hsa-mir-3157, hsa-mir-3159, hsa-mir-3160-1, hsa-mir-3163, hsa-mir-3165, hsa-mir-3173,
hsa-mir-3174, hsa-mir-3175, hsa-mir-3176, hsa-mir-3177, hsa-mir-3178, hsa-mir-3180-1, hsa-mir-3180-2, hsa-mir-3180-3, hsa-mir-3180-4, hsa-mir-3180-5, hsa-mir-3181, hsa-mir-3183, hsa-mir-3184, hsa-mir-3188, hsa-mir-3190, hsa-mir-3191, hsa-mir-3193, hsa-mir-3196, hsa-mir-3198-1, hsa-mir-3198-2, hsa-mir-3199-2, hsa-mir-32, hsa-mir-3202-1, hsa-mir-3202-2, hsa-mir-320a,
hsa-mir-320b-2, hsa-mir-320e, hsa-mir-324, hsa-mir-335, hsa-mir-339, hsa-mir-33a, hsa-mir-33b, hsa-mir-340, hsa-mir-342, hsa-mir-345, hsa-mir-3605, hsa-mir-3609, hsa-mir-3610, hsa-mir-3611, hsa-mir-3613, hsa-mir-3614, hsa-mir-3615, hsa-mir-3618, hsa-mir-3619, hsa-mir-3620, hsa-mir-3648-2, hsa-mir-3649, hsa-mir-3651, hsa-mir-3655, hsa-mir-3657,
hsa-mir-3658, hsa-mir-365a, hsa-mir-365b, hsa-mir-3661, hsa-mir-3662, hsa-mir-3666, hsa-mir-3671, hsa-mir-3677, hsa-mir-3678, hsa-mir-3680-1, hsa-mir-3680-2, hsa-mir-3684, hsa-mir-3688-2, hsa-mir-3691, hsa-mir-3692, hsa-mir-375, hsa-mir-378a, hsa-mir-378d-2, hsa-mir-378e, hsa-mir-378i, hsa-mir-3909, hsa-mir-3912, hsa-mir-3913-1, hsa-mir-3915, hsa-mir-3917,
hsa-mir-3919, hsa-mir-3922, hsa-mir-3925, hsa-mir-3928, hsa-mir-3939, hsa-mir-3942, hsa-mir-3944, hsa-mir-3945, hsa-mir-3960, hsa-mir-3978, hsa-mir-423, hsa-mir-425, hsa-mir-4256, hsa-mir-4258, hsa-mir-4263, hsa-mir-4279, hsa-mir-4280, hsa-mir-4284, hsa-mir-4289, hsa-mir-4292, hsa-mir-4293, hsa-mir-4295, hsa-mir-4296, hsa-mir-4298, hsa-mir-4306,
hsa-mir-4308, hsa-mir-4310, hsa-mir-4315-1, hsa-mir-4315-2, hsa-mir-4316, hsa-mir-4320, hsa-mir-4326, hsa-mir-4420, hsa-mir-4422, hsa-mir-4425, hsa-mir-4433a, hsa-mir-4434, hsa-mir-4435-1, hsa-mir-4435-2, hsa-mir-4437, hsa-mir-4438, hsa-mir-4440, hsa-mir-4441, hsa-mir-4442, hsa-mir-4444-1, hsa-mir-4448, hsa-mir-4449, hsa-mir-4451, hsa-mir-4452, hsa-mir-4453,
hsa-mir-4457, hsa-mir-4458, hsa-mir-4467, hsa-mir-4469, hsa-mir-4470, hsa-mir-4473, hsa-mir-4476, hsa-mir-4477b, hsa-mir-4479, hsa-mir-4480, hsa-mir-4482, hsa-mir-4485, hsa-mir-4487, hsa-mir-4489, hsa-mir-4496, hsa-mir-4498, hsa-mir-4504, hsa-mir-4506, hsa-mir-4507, hsa-mir-4511, hsa-mir-4512, hsa-mir-4513, hsa-mir-4514, hsa-mir-4515, hsa-mir-4516,
hsa-mir-4517, hsa-mir-4518, hsa-mir-4519, hsa-mir-4522, hsa-mir-4523, hsa-mir-4526, hsa-mir-4530, hsa-mir-4531, hsa-mir-4537, hsa-mir-4538, hsa-mir-4539, hsa-mir-454, hsa-mir-4540, hsa-mir-4632, hsa-mir-4633, hsa-mir-4635, hsa-mir-4637, hsa-mir-4638, hsa-mir-4639, hsa-mir-4640, hsa-mir-4641, hsa-mir-4642, hsa-mir-4644, hsa-mir-4646, hsa-mir-4647,
hsa-mir-4648, hsa-mir-4651, hsa-mir-4654, hsa-mir-4655, hsa-mir-4657, hsa-mir-4659a, hsa-mir-4660, hsa-mir-4665, hsa-mir-4666a, hsa-mir-4667, hsa-mir-4668, hsa-mir-4669, hsa-mir-4673, hsa-mir-4674, hsa-mir-4676, hsa-mir-4677, hsa-mir-4678, hsa-mir-4680, hsa-mir-4681, hsa-mir-4684, hsa-mir-4685, hsa-mir-4687, hsa-mir-4688, hsa-mir-4691, hsa-mir-4695,
hsa-mir-4698, hsa-mir-4706, hsa-mir-4707, hsa-mir-4708, hsa-mir-4710, hsa-mir-4712, hsa-mir-4714, hsa-mir-4716, hsa-mir-4720, hsa-mir-4721, hsa-mir-4722, hsa-mir-4723, hsa-mir-4724, hsa-mir-4725, hsa-mir-4726, hsa-mir-4727, hsa-mir-4728, hsa-mir-4729, hsa-mir-4730, hsa-mir-4733, hsa-mir-4734, hsa-mir-4736, hsa-mir-4738, hsa-mir-4739, hsa-mir-4740,
hsa-mir-4741, hsa-mir-4742, hsa-mir-4744, hsa-mir-4745, hsa-mir-4747, hsa-mir-4748, hsa-mir-4749, hsa-mir-4751, hsa-mir-4753, hsa-mir-4754, hsa-mir-4755, hsa-mir-4756, hsa-mir-4757, hsa-mir-4760, hsa-mir-4761, hsa-mir-4762, hsa-mir-4763, hsa-mir-4764, hsa-mir-4767, hsa-mir-4771-2, hsa-mir-4773-1, hsa-mir-4774, hsa-mir-4775, hsa-mir-4779, hsa-mir-4781,
hsa-mir-4782, hsa-mir-4784, hsa-mir-4786, hsa-mir-4794, hsa-mir-4795, hsa-mir-4796, hsa-mir-4797, hsa-mir-4799, hsa-mir-4802, hsa-mir-4804, hsa-mir-484, hsa-mir-486-1, hsa-mir-492, hsa-mir-4999, hsa-mir-499a, hsa-mir-5001, hsa-mir-5003, hsa-mir-5004, hsa-mir-5006, hsa-mir-5009, hsa-mir-5010, hsa-mir-5047, hsa-mir-5087, hsa-mir-5088, hsa-mir-5089,
hsa-mir-5090, hsa-mir-5091, hsa-mir-5093, hsa-mir-5094, hsa-mir-5187, hsa-mir-5188, hsa-mir-5191, hsa-mir-5192, hsa-mir-5193, hsa-mir-5194, hsa-mir-544b, hsa-mir-548a-3, hsa-mir-548aa-2, hsa-mir-548ac, hsa-mir-548aq, hsa-mir-548ar, hsa-mir-548aw, hsa-mir-548ax, hsa-mir-548c, hsa-mir-548d-1, hsa-mir-548e, hsa-mir-548f-5, hsa-mir-548h-2, hsa-mir-548h-5, hsa-mir-548j,
hsa-mir-548l, hsa-mir-548o, hsa-mir-548o-2, hsa-mir-548p, hsa-mir-548s, hsa-mir-548t, hsa-mir-548u, hsa-mir-548v, hsa-mir-550a-1, hsa-mir-550a-2, hsa-mir-550a-3, hsa-mir-551b, hsa-mir-553, hsa-mir-554, hsa-mir-555, hsa-mir-556, hsa-mir-5571, hsa-mir-5579, hsa-mir-558, hsa-mir-5581, hsa-mir-5582, hsa-mir-5584, hsa-mir-5585, hsa-mir-5587, hsa-mir-5588,
hsa-mir-559, hsa-mir-5590, hsa-mir-5591, hsa-mir-562, hsa-mir-568, hsa-mir-5684, hsa-mir-5687, hsa-mir-5690, hsa-mir-5692c-2, hsa-mir-5694, hsa-mir-5695, hsa-mir-5696, hsa-mir-5697, hsa-mir-5700, hsa-mir-5702, hsa-mir-5703, hsa-mir-5706, hsa-mir-5707, hsa-mir-576, hsa-mir-5787, hsa-mir-579, hsa-mir-580, hsa-mir-581, hsa-mir-583, hsa-mir-586,
hsa-mir-589, hsa-mir-590, hsa-mir-591, hsa-mir-593, hsa-mir-595, hsa-mir-597, hsa-mir-600, hsa-mir-601, hsa-mir-603, hsa-mir-604, hsa-mir-606, hsa-mir-607, hsa-mir-6070, hsa-mir-6075, hsa-mir-6077, hsa-mir-6079, hsa-mir-6081, hsa-mir-6083, hsa-mir-6090, hsa-mir-611, hsa-mir-612, hsa-mir-6124, hsa-mir-6125, hsa-mir-6127, hsa-mir-613,
hsa-mir-6132, hsa-mir-614, hsa-mir-616, hsa-mir-619, hsa-mir-620, hsa-mir-621, hsa-mir-623, hsa-mir-624, hsa-mir-625, hsa-mir-626, hsa-mir-627, hsa-mir-628, hsa-mir-629, hsa-mir-630, hsa-mir-632, hsa-mir-634, hsa-mir-635, hsa-mir-636, hsa-mir-638, hsa-mir-639, hsa-mir-641, hsa-mir-642a, hsa-mir-643, hsa-mir-644a, hsa-mir-647,
hsa-mir-649, hsa-mir-650, hsa-mir-6501, hsa-mir-6502, hsa-mir-6505, hsa-mir-6506, hsa-mir-6508, hsa-mir-6509, hsa-mir-6510, hsa-mir-6511a-1, hsa-mir-6511b-1, hsa-mir-6512, hsa-mir-6513, hsa-mir-6514, hsa-mir-6515, hsa-mir-6516, hsa-mir-652, hsa-mir-6529, hsa-mir-658, hsa-mir-659, hsa-mir-661, hsa-mir-663a, hsa-mir-664a, hsa-mir-664b, hsa-mir-671,
hsa-mir-6715a, hsa-mir-6716, hsa-mir-6717, hsa-mir-6722, hsa-mir-6726, hsa-mir-6728, hsa-mir-6730, hsa-mir-6731, hsa-mir-6732, hsa-mir-6734, hsa-mir-6735, hsa-mir-6736, hsa-mir-6737, hsa-mir-6738, hsa-mir-6739, hsa-mir-6740, hsa-mir-6741, hsa-mir-6742, hsa-mir-6743, hsa-mir-6746, hsa-mir-6747, hsa-mir-6748, hsa-mir-6751, hsa-mir-6752, hsa-mir-6753,
hsa-mir-6755, hsa-mir-6756, hsa-mir-6757, hsa-mir-6758, hsa-mir-6759, hsa-mir-6762, hsa-mir-6763, hsa-mir-6764, hsa-mir-6766, hsa-mir-6767, hsa-mir-6769a, hsa-mir-6769b, hsa-mir-6770-1, hsa-mir-6770-3, hsa-mir-6771, hsa-mir-6773, hsa-mir-6774, hsa-mir-6775, hsa-mir-6776, hsa-mir-6777, hsa-mir-6778, hsa-mir-6779, hsa-mir-6780a, hsa-mir-6780b, hsa-mir-6781,
hsa-mir-6782, hsa-mir-6783, hsa-mir-6784, hsa-mir-6785, hsa-mir-6786, hsa-mir-6789, hsa-mir-6793, hsa-mir-6794, hsa-mir-6796, hsa-mir-6797, hsa-mir-6798, hsa-mir-6799, hsa-mir-6801, hsa-mir-6802, hsa-mir-6803, hsa-mir-6804, hsa-mir-6805, hsa-mir-6806, hsa-mir-6807, hsa-mir-6808, hsa-mir-6809, hsa-mir-6810, hsa-mir-6811, hsa-mir-6812, hsa-mir-6813,
hsa-mir-6814, hsa-mir-6816, hsa-mir-6817, hsa-mir-6818, hsa-mir-6819, hsa-mir-6821, hsa-mir-6822, hsa-mir-6823, hsa-mir-6824, hsa-mir-6825, hsa-mir-6827, hsa-mir-6829, hsa-mir-6831, hsa-mir-6832, hsa-mir-6835, hsa-mir-6837, hsa-mir-6838, hsa-mir-6839, hsa-mir-6840, hsa-mir-6842, hsa-mir-6843, hsa-mir-6844, hsa-mir-6847, hsa-mir-6848, hsa-mir-6849,
hsa-mir-6850, hsa-mir-6852, hsa-mir-6853, hsa-mir-6854, hsa-mir-6855, hsa-mir-6856, hsa-mir-6857, hsa-mir-6859-1, hsa-mir-6859-3, hsa-mir-6861, hsa-mir-6862-1, hsa-mir-6862-2, hsa-mir-6863, hsa-mir-6864, hsa-mir-6865, hsa-mir-6866, hsa-mir-6869, hsa-mir-6871, hsa-mir-6874, hsa-mir-6875, hsa-mir-6876, hsa-mir-6877, hsa-mir-6878, hsa-mir-6879, hsa-mir-6880,
hsa-mir-6881, hsa-mir-6882, hsa-mir-6883, hsa-mir-6886, hsa-mir-6887, hsa-mir-6888, hsa-mir-6889, hsa-mir-6891, hsa-mir-6892, hsa-mir-6893, hsa-mir-6894, hsa-mir-6895, hsa-mir-7-1, hsa-mir-708, hsa-mir-7106, hsa-mir-7108, hsa-mir-7109, hsa-mir-711, hsa-mir-7110, hsa-mir-7111, hsa-mir-7112, hsa-mir-7113, hsa-mir-7114, hsa-mir-7150, hsa-mir-7160,
hsa-mir-7161, hsa-mir-718, hsa-mir-744, hsa-mir-760, hsa-mir-761, hsa-mir-762, hsa-mir-765, hsa-mir-766, hsa-mir-7704, hsa-mir-7705, hsa-mir-7706, hsa-mir-7845, hsa-mir-7846, hsa-mir-7847, hsa-mir-7850, hsa-mir-7851, hsa-mir-7973-2, hsa-mir-7974, hsa-mir-7976, hsa-mir-8055, hsa-mir-8059, hsa-mir-8066, hsa-mir-8072, hsa-mir-8073, hsa-mir-8075,
hsa-mir-8077, hsa-mir-8085, hsa-mir-8086, hsa-mir-8087, hsa-mir-8089, hsa-mir-877, hsa-mir-885, hsa-mir-887, hsa-mir-9-1, hsa-mir-9-2, hsa-mir-922, hsa-mir-93, hsa-mir-933, hsa-mir-937, hsa-mir-938, hsa-mir-939, hsa-mir-940, hsa-mir-941-1, hsa-mir-941-2, hsa-mir-941-3, hsa-mir-941-4, hsa-mir-941-5, hsa-mir-942, hsa-mir-943, hsa-mir-96,
hsa-mir-98, hsa-mir-9898, hsa-mir-9986, hsa-mir-99b
